Organism: Rattus norvegicus
Source: Alliance of Genome Resources disease annotations
Evidence codes: IEA electronic annotation

Associated genes (1):
- Eps8l2 (EPS8 signaling adaptor L2): implicated via orthology, IEA based on EPS8L2 (Hsa)

Disease: autosomal recessive nonsyndromic deafness 106
An autosomal recessive nonsyndromic deafness that has material basis in homozygous mutation in the EPS8L2 gene on chromosome 11p15.
Identifier: DOID:0080261
Synonyms: autosomal recessive deafness 106; DFNB106; EPS8L2-related condition; EPS8L2-related disorders; hearing loss, autosomal recessive 106
Parent terms: is a autosomal recessive nonsyndromic deafness
